Set: hsa-miR-2278
Species: Homo sapiens
Database: Harmonizome dataset TargetScan Predicted Conserved microRNA Targets
Link: http://www.targetscan.org/cgi-bin/targetscan/vert_70/targetscan.cgi?mirg=hsa-miR-2278
Set type: microRNA
Association: target gene-microRNA associations predicted using conserved miRNA seed sequences
Measurement: association by computational motif search

Genes (350):
SYNCRIP, ARL5B, NF1, PAPSS2, GEM, PPM1E, SOD2, PIKFYVE, GOLGB1, GAREM1, MPP1, FAM161B, CHRDL1, EVI5, ACTR2, GOT2, PPTC7, UBE2D3, PDHX, ELL3, ADCY9, PRPH2, NCOA1, SLC25A28, SMUG1,
MAPK8IP3, EPHA2, EFNA3, LRP8, KCNH2, LSAMP, FNIP2, UBE2Q1, DCAF7, SIGLEC1, CELF4, PPP1R17, ZNF362, MMRN1, RNASEK, PDE5A, HOXB3, LRRC4B, SKP1, COPZ1, PTK7, KRTAP4-4, RYBP, ST8SIA3, TSPAN31,
LDLRAD3, TYW3, PRRX1, FZD3, IKBKE, KRT6C, FAM193B, RUSC1, TRERF1, IMPACT, NALF2, GSPT1, RIMKLB, CCND1, ZMYND11, PLOD2, N4BP2, CAMKV, TNFAIP3, PAPPA, UBE2K, NLK, UBAP1, FOXO3, TMEM119,
ZSWIM3, SIN3A, MAP2, ADAMTS5, MAPRE2, FAM131B, RPRD1A, ZNF449, DCX, CD28, ELOA, PLPP6, FLT1, ROBO2, WWC1, PRR13, FAM169A, TBL1X, PLPP3, SLC25A44, SLC16A14, MAP2K4, ALDOB, AQP1, OPRL1,
MYO5A, RACGAP1, MYLK2, ZNF286A, FHL1, ATAD2B, ZRANB1, FOXJ3, SENP3, SEMA5A, ZNF76, PPP1R2, GAPVD1, ZDHHC3, ZFP91, ZNF518B, GPR26, GPM6B, PPARGC1B, MYH10, RAB5C, KCNE5, DLL4, BPTF, ST8SIA4,
KCTD8, UBE2G1, SSBP2, FMR1, CXADR, ARHGEF9, TMEM115, PXMP4, USP5, SRF, NRXN1, PRND, KHK, ACVR2A, FBLIM1, MAPK1IP1L, OSBPL6, CELF2, GPAT4, ELL2, PTPN1, GALNT10, DPF2, LAMTOR3, TENM1,
ALKBH5, RHOBTB2, ANKRD34A, SENP5, BORCS6, LRPPRC, CNP, ZBTB3, TIA1, NCOA5, PCGF6, HMGB3, CNNM1, LDLRAD4, AGAP3, ABCC9, STAT6, TMEM127, KPNA1, SEPHS2, WIPF2, TBC1D2B, BRPF3, YIPF6, PRCD,
TRPV4, TPPP3, SIPA1L2, INTS6, PHC1, MED1, TNS2, GNB4, RNF24, KBTBD2, PPM1H, ADORA3, FIGNL2, SLC37A4, DPYSL2, SNRK, RNFT2, ACVR2B, SLC25A43, PRRC2B, FXR2, COG5, APC, SERPINB7, TMEM229B,
DIAPH1, IKZF2, GALNT16, TTL, AK2, CRHR2, CRKL, DPYSL5, ZNF609, ZNF106, RBMS1, SLC9A6, MEX3A, BSDC1, TLK2, RNPEP, SCN2A, SATB1, FGF11, NCBP1, SHB, JARID2, AXIN2, EIF5A2, C5orf63,
CPEB4, MRRF, TGFB2, MYO7A, EYA3, PIP4P1, ATP2B2, PPP1CB, LMO4, ANKFY1, RAB35, CNN1, FAM120A, CCDC33, STIP1, SCMH1, ZNF24, MSL1, USH2A, GOLGA3, LBH, TAF8, IGF1, FBXW7, SYNGAP1,
TXLNA, CARD10, DLGAP2, PHC3, RETREG2, VAMP1, SNX27, MPDU1, ARK2C, RPRD2, ENDOD1, CTNND1, B4GALT5, PCSK2, UBN1, VSIR, ZFP36L1, TNRC6A, SBF1, SATB2, TMTC3, PSKH1, TCEANC2, FAM222B, KDM7A,
NMNAT2, AFF4, GIT1, OTP, ZKSCAN8, RARG, EAF1, MARCHF3, MICAL3, ZNF618, OXSR1, AGGF1, UBE2W, FRMPD4, CDIP1, ZNF507, ZDHHC9, RLIM, FBXL20, TRIM59, WNK3, RD3, SFN, ABHD14B, SZRD1,
ATP7B, STRBP, FLJ45513, IL17RD, GDF11, SPOCK2, FAT3, STAM2, FGF23, SYT1, RBM15B, NPAS3, SPRY3, NDOR1, TET3, EEIG1, EIF5, DOK6, KLHL3, TRMT9B, PITPNM3, CNOT6L, FBXO33, DAB2IP, ATXN1,
HIF1AN, BSN, MAPK1, CYB561A3, SDK1, WASF2, BCL2L2, SRGAP3, HTR2C, KCNA6, HNRNPA3, NEXMIF, LOC100130705, KPNA6, ZZEF1, RAB6B, FBXW2, ARHGAP32, PEAK1, DNAJB2, WDTC1, NEURL1B, KCNN3, PPIL6, RAB3B
